Senior-Boichis syndrome
Homo sapiens, GenCC gene-disease validity submissions

Identifier: MONDO:0019394

Genes (2):
- TMEM67 (transmembrane protein 67): supportive (autosomal recessive, Orphanet) PMID:19508969
- DCDC2 (doublecortin domain containing 2): supportive (autosomal recessive, Orphanet) PMID:25557784
